microRNA set: mammary gland development
Species: Homo sapiens
Database: miEAA, miRPathDB GO Biological process mature

microRNAs (31):
hsa-miR-196b-5p, hsa-miR-18a-5p, hsa-miR-1249-3p, hsa-miR-625-3p, hsa-miR-378a-3p, hsa-miR-126-3p, hsa-miR-199a-5p, hsa-miR-21-5p, hsa-miR-451a, hsa-miR-185-5p, hsa-miR-145-5p, hsa-miR-206, hsa-miR-101-3p, hsa-miR-125b-5p, hsa-miR-423-3p, hsa-miR-135a-5p, hsa-miR-130a-3p, hsa-miR-146a-5p, hsa-miR-138-5p, hsa-miR-22-3p, hsa-miR-205-5p, hsa-miR-19a-3p, hsa-miR-143-3p, hsa-miR-34a-5p, hsa-miR-140-5p,
hsa-miR-9-5p, hsa-miR-1-3p, hsa-miR-184, hsa-miR-34b-5p, hsa-miR-494-3p, hsa-miR-495-3p
